Organism: Rattus norvegicus
Source: miEAA, GO Annotations indirect mature

microRNAs (1):
- rno-miR-378a-5p

microRNA set: skeletal muscle fiber adaptation (GO:0043503)
